Paneth Cell Of colon - Large Intestine
Homo sapiens, Enrichr library HuBMAP ASCTplusB augmented 2022

Set type: marker genes of a cell type
Resource: https://hubmapconsortium.github.io/ccf-asct-reporter/

Genes (101):
DEFA5, RP11-270B14.1, RP11-270C12.3, RP11-270F18.2, RP11-270L13.1, RP11-270M14.1, RP11-271C24.3, RP11-271K11.1, RP11-271K11.5, RP11-271K11.6, RP11-272G22.1, RP11-272G22.2, RP11-272G22.3, RP11-272J7.6, RP11-272L13.2, RP11-272L13.4, RP11-272M24.2, RP11-272P10.3, RP11-273P3.1, RP11-274B18.3, RP11-274B21.1, RP11-274B21.12, RP11-274B21.13, RP11-274B21.2, RP11-274B21.3,
RP11-274B21.4, RP11-274B21.5, RP11-274E6.1, RP11-274E7.1, RP11-274E7.2, RP11-274J15.2, RP11-281B1.2, RP11-281H11.2, RP11-281J9.1, RP11-281O15.2, RP11-281O15.5, RP11-281O15.7, RP11-281P11.1, RP11-282M16.1, RP11-282M24.1, RP11-283C24.2, RP11-284B18.3, RP11-284H12.1, RP11-284L19.1, RP11-285A15.1, RP11-285M22.2, RP11-286B5.1, RP11-286H14.1, RP11-286H14.2, RP11-286H14.4,
RP11-286N22.8, RP11-287D1.3, RP11-287F9.1, RP11-287J9.1, RP11-288C17.1, RP11-288C17.3, RP11-288D15.1, RP11-288E14.2, RP11-288G3.3, RP11-288G3.4, RP11-288H12.3, RP11-288K12.1, RP11-289A15.1, RP11-289E15.1, RP11-289I10.2, RP11-289I10.3, RP11-289K10.1, RP11-28B23.1, RP11-28O3.1, RP11-28P17.3, RP11-290D2.5, RP11-290H9.2, RP11-290I21.2, RP11-290L1.4, RP11-290L1.6,
RP11-290L1.7, RP11-290L7.3, RP11-290L7.5, RP11-290O12.1, RP11-290P14.2, RP11-291C6.1, RP11-291H24.1, RP11-291L19.1, RP11-291L22.9, RP11-291O7.1, RP11-292B8.2, RP11-292I17.1, RP11-292K15.1, RP11-292K15.2, RP11-293A21.2, RP11-293B20.2, RP11-293B7.1, RP11-293D9.2, RP11-293F5.8, RP11-293G6__B.8, RP11-293I14.2, RP11-293K19.1, RP11-294C11.1, RP11-294C11.10, RP11-294C11.11,
RP11-294C11.3
